Organism: Caenorhabditis elegans
Source: WormBase phenotype annotations

Genes whose perturbation gives this phenotype (303):
- emb-31: (allele) WB:WBVar00145385
- mcm-5: (RNAi) WBPaper00036019
- cpf-2 (RRM domain-containing protein): (RNAi) WBPaper00036019
- mac-1: (RNAi) WBPaper00003523
- wdr-46: (RNAi) WBPaper00036019
- K09C8.2: (RNAi) WBPaper00036019
- him-14 (MutS protein homolog him-14): (RNAi) WBPaper00036019
- F54D1.6: (RNAi) WBPaper00036019
- Y54E10A.10: (RNAi) WBPaper00036019
- tin-9.2: (RNAi) WBPaper00005599; (RNAi) WBPaper00024877; (RNAi) WBPaper00036019
- lin-29: (RNAi) WBPaper00036019
- mus-101: (allele) WB:WBVar00000351
- mcm-4: (RNAi) WBPaper00036019
- mtr-4: (RNAi) WBPaper00036019
- ZK512.2: (RNAi) WBPaper00036019
- nhr-61: (RNAi) WBPaper00036019
- nos-2: (RNAi) WBPaper00036019
- lit-1: (allele) WBPaper00024491; (RNAi) WBPaper00036019; (RNAi) WBPaper00024491
- rho-1: (RNAi) WBPaper00004959; (RNAi) WBPaper00036019
- cup-2: (RNAi) WBPaper00036076
- W03F8.4: (RNAi) WBPaper00036019
- tba-2 (Tubulin alpha-2 chain): (RNAi) WBPaper00036019
- gon-2: (allele) WBPaper00036046; (RNAi) WBPaper00006177
- mlt-2: (RNAi) WBPaper00036019
- C06A1.9: (RNAi) WBPaper00030999
- spp-1: (RNAi) WBPaper00036019
- gad-1: (allele) WBPaper00003128
- mig-6 (Papilin): (RNAi) WBPaper00036019
- sna-3: (RNAi) WBPaper00036019
- ddx-23: (RNAi) WBPaper00036019
- gbf-1: (RNAi) WBPaper00036019
- him-10: (RNAi) WBPaper00036019
- pha-4: (RNAi) WBPaper00036019
- lgl-1: (RNAi) WBPaper00036019
- lin-17: (allele) WBPaper00003453
- tbg-1 (Tubulin gamma chain): (RNAi) WBPaper00036019
- hlh-28: (RNAi) WBPaper00029063
- mig-38: (RNAi) WBPaper00036019
- T01B7.5: (RNAi) WBPaper00005599
- cct-1: (RNAi) WBPaper00036019
- icd-1: (RNAi) WBPaper00036019
- emb-19: (allele) WB:WBVar00145362
- daf-15: (RNAi) WBPaper00013111
- zyg-1: (allele) WB:WBVar00000348
- H06I04.3: (RNAi) WBPaper00036019
- cul-2: (RNAi) WBPaper00036019
- mfap-1: (RNAi) WBPaper00036019
- skr-2: (RNAi) WBPaper00005599
- mlt-10: (allele) WBPaper00036066
- T25G3.3: (RNAi) WBPaper00036019
- gei-4: (RNAi) WBPaper00036019
- epi-1: (RNAi) WBPaper00036019
- prp-9 (Matrin-type domain-containing protein): (RNAi) WBPaper00036019
- dbd-5: (RNAi) WBPaper00006039
- ftt-2: (RNAi) WBPaper00036019
- eif-1.A: (RNAi) WBPaper00036019
- tbb-2: (RNAi) WBPaper00036019
- tlk-1: (RNAi) WBPaper00036019
- emb-4: (allele) WB:WBVar00087767
- ZC434.4 (Ribosomal RNA-processing protein 7 homolog): (RNAi) WBPaper00036019
- gem-4: (RNAi) WBPaper00006177
- snap-1: (RNAi) WBPaper00036019
- zfh-2: (RNAi) WBPaper00036019
- pbrm-1: (allele) WBPaper00066277; (RNAi) WBPaper00040473
- nra-1: (RNAi) WBPaper00006177
- ggtb-1: (RNAi) WBPaper00036019
- unc-45 (UNC-45/Cro1/She4 central domain-containing protein): (RNAi) WBPaper00036019
- npp-9: (RNAi) WBPaper00036019
- tag-335: (RNAi) WBPaper00036019
- cpsf-1 (Cleavage/polyadenylation specificity factor A subunit C-terminal domain-containing protein;putative cleavage and polyadenylation specificity factor subunit 1): (RNAi) WBPaper00036019
- rpc-2: (RNAi) WBPaper00036019
- zyg-3: (allele) WB:WBVar00000353
- sor-1: (RNAi) WBPaper00036019
- ufd-1: (RNAi) WBPaper00030999
- stim-1 (Stromal interaction molecule 1): (RNAi) WBPaper00036019
- dsh-2: (allele) WBPaper00025200
- F54C9.9: (RNAi) WBPaper00036019
- emb-21: (allele) WB:WBVar00145369
- K10D2.5: (allele) WBPaper00039858
- acs-1: (RNAi) WBPaper00040893
- map-2: (RNAi) WBPaper00024478
- ssb-1: (RNAi) WBPaper00005599
- hsp-90: (RNAi) WBPaper00034672
- R02F2.7: (RNAi) WBPaper00036019
- F10E9.4: (RNAi) WBPaper00036019
- eya-1: (allele) WBPaper00026796
- gsa-1: (RNAi) WBPaper00036019
- rps-28: (RNAi) WBPaper00036019
- sec-11: (RNAi) WBPaper00036019
- unc-73: (RNAi) WBPaper00036019
- F34D10.3: (RNAi) WBPaper00036019
- lin-41: (RNAi) WBPaper00036019
- T20B12.3 (nucleolar complex associated 4): (RNAi) WBPaper00036019
- emb-13: (allele) WB:WBVar00145355
- xnp-1 (Transcriptional regulator ATRX homolog): (RNAi) WBPaper00024322
- ZK686.2: (RNAi) WBPaper00036019
- dli-1: (RNAi) WBPaper00036019
- mdf-1: (RNAi) WBPaper00003830
- unc-64: (allele) WB:WBVar00143056
- rbmx-2: (RNAi) WBPaper00036019
- hnd-1: (allele) WB:WBVar00249332; (RNAi) WBPaper00006002
- abtm-1: (RNAi) WBPaper00038292
- mir-4932: (allele) WBPaper00032235
- B0280.17: (RNAi) WBPaper00036019
- mdf-2: (RNAi) WBPaper00003830
- pri-1: (RNAi) WBPaper00036019
- pold-2: (RNAi) WBPaper00036019
- plk-1: (RNAi) WBPaper00036019
- unc-112: (RNAi) WBPaper00036019
- syf-1 (Pre-mRNA-splicing factor SYF1): (RNAi) WBPaper00036019
- Y45F10D.7: (RNAi) WBPaper00036019
- zipt-7.1 (Zinc transporter zipt-7.1): (RNAi) WBPaper00036019
- klf-3: (RNAi) WBPaper00036019
- gon-4: (allele) WB:WBVar00144879; (RNAi) WBPaper00004450; (RNAi) WBPaper00006177
- gon-1: (RNAi) WBPaper00036019
- F10E9.5 (uncharacterized protein): (RNAi) WBPaper00036019
- rpn-6.1: (RNAi) WBPaper00036019
- rbd-1: (RNAi) WBPaper00005532; (RNAi) WBPaper00006468
- cdk-1: (RNAi) WBPaper00036019
- B0412.6: (RNAi) WBPaper00036019
- emb-1: (allele) WBPaper00039858
- T23D8.3: (RNAi) WBPaper00036019
- fos-1: (RNAi) WBPaper00036019
- yars-2: (RNAi) WBPaper00036019
- orc-1: (RNAi) WBPaper00036019
- sys-1: (RNAi) WBPaper00036019
- mcm-3 (DNA replication licensing factor MCM3): (RNAi) WBPaper00036019
- snu-66: (RNAi) WBPaper00036019
- mep-1: (RNAi) WBPaper00036019
- cyc-2.1: (RNAi) WBPaper00036019
- clr-1: (allele) WBPaper00005809
- emb-12: (allele) WB:WBVar00145354
- mrpl-10: (RNAi) WBPaper00036019
- rsp-8 (RNA-binding protein;RRM domain-containing protein): (RNAi) WBPaper00003988
- hlh-2: (RNAi) WBPaper00006370
- emb-28: (allele) WB:WBVar00145382
- F53E2.2: (RNAi) WBPaper00036019
- dut-1: (RNAi) WBPaper00036019
- let-610: (allele) WBPaper00002829
- fkh-6: (RNAi) WBPaper00006485; (RNAi) WBPaper00036019
- mig-4: (allele) WB:WBVar00241519
- kbp-3: (RNAi) WBPaper00036019
- prkl-1: (RNAi) WBPaper00036019
- zen-4: (RNAi) WBPaper00036019
- ten-1: (RNAi) WBPaper00025239
- icd-2: (RNAi) WBPaper00036019
- gon-14: (RNAi) WBPaper00024213
- let-732: (allele) WB:WBVar00242370
- src-1: (RNAi) WBPaper00026685
- dyci-1: (RNAi) WBPaper00036019
- aex-5: (RNAi) WBPaper00036019
- emb-18: (allele) WB:WBVar00145361
- let-92: (RNAi) WBPaper00036019
- ifg-1: (RNAi) WBPaper00031847
- W10C8.17: (RNAi) WBPaper00005116
- gtl-1: (allele) WBPaper00036046
- sas-6: (RNAi) WBPaper00036019
- mir-1832.1: (RNAi) WBPaper00003988
- let-49: (RNAi) WBPaper00004990
- elac-2: (RNAi) WBPaper00036019
- nola-3: (RNAi) WBPaper00036019
- rack-1: (RNAi) WBPaper00036019
- rsp-1: (RNAi) WBPaper00003988
- ZK899.2: (RNAi) WBPaper00036019
- cbp-3: (RNAi) WBPaper00036019
- cct-5: (RNAi) WBPaper00036019
- prg-1: (RNAi) WBPaper00003335
- F55F8.3: (RNAi) WBPaper00036019
- B0412.7: (RNAi) WBPaper00036019
- erm-1: (allele) WB:WBVar00249709
- smn-1: (allele) WBPaper00032235
- zyg-13: (allele) WB:WBVar00000360
- ZK1127.4: (RNAi) WBPaper00005599
- let-526: (RNAi) WBPaper00036019
- cye-1: (allele) WBPaper00002829
- nath-10: (RNAi) WBPaper00036019
- ceh-6: (RNAi) WBPaper00036019
- smo-1: (RNAi) WBPaper00036019
- cpar-1: (RNAi) WBPaper00036019
- exos-4.1: (RNAi) WBPaper00005599; (RNAi) WBPaper00024877; (RNAi) WBPaper00036019
- air-2: (allele) WBPaper00002829; (RNAi) WBPaper00036019
- F20D6.11 (Rieske domain-containing protein): (RNAi) WBPaper00036019
- cpsf-4: (RNAi) WBPaper00036019
- sna-2: (RNAi) WBPaper00036019
- gtl-2 (LSDAT_euk domain-containing protein): (allele) WBPaper00036046
- arl-5: (RNAi) WBPaper00024631
- gpd-4 (Glyceraldehyde-3-phosphate dehydrogenase 4): (RNAi) WBPaper00005599
- rbm-22: (RNAi) WBPaper00036019
- phb-1 (Mitochondrial prohibitin complex protein 1): (RNAi) WBPaper00006039
- rps-21: (RNAi) WBPaper00036019
- stn-1: (RNAi) WBPaper00036019
- pop-1: (allele) WBPaper00005116; (RNAi) WBPaper00036019; (RNAi) WBPaper00005116
- mog-4: (RNAi) WBPaper00036019
- mib-1: (allele) WB:WBVar00087745
- cct-3: (RNAi) WBPaper00036019
- nipi-3: (RNAi) WBPaper00036019
- kle-2: (RNAi) WBPaper00036019
- xrn-2: (RNAi) WBPaper00036019
- emb-32: (allele) WB:WBVar00145387
- phb-2 (Mitochondrial prohibitin complex protein 2): (RNAi) WBPaper00006039
- emb-5: (allele) WB:WBVar00087768
- pri-2: (RNAi) WBPaper00036019
- aat-4 (Amino acid transporter): (RNAi) WBPaper00036019
- sas-5: (RNAi) WBPaper00036019
- glp-1: (allele) WB:WBVar00145388
- ubc-7: (RNAi) WBPaper00036019
- rap-1: (RNAi) WBPaper00036019
- div-1: (allele) WB:WBVar00145359
- chp-1 (Cysteine and histidine-rich domain-containing protein 1): (RNAi) WBPaper00003759
- C25A1.16: (RNAi) WBPaper00036019
- F30A10.9: (RNAi) WBPaper00036019
- cid-1: (allele) WBPaper00039858
- cyb-3: (RNAi) WBPaper00036019
- egl-5 (Homeobox protein egl-5): (RNAi) WBPaper00036019
- tln-1: (RNAi) WBPaper00006281; (RNAi) WBPaper00036019
- hda-1 (Histone deacetylase 1): (RNAi) WBPaper00005214; (RNAi) WBPaper00036019
- fli-1: (allele) WBPaper00031889; (RNAi) WBPaper00031889
- ajm-1: (RNAi) WBPaper00036019
- egl-43: (RNAi) WBPaper00036019
- ncbp-1: (RNAi) WBPaper00042204
- smc-3: (RNAi) WBPaper00036019
- C49A1.11: (allele) WBPaper00026796
- rps-29: (RNAi) WBPaper00036019
- emb-23: (allele) WB:WBVar00145375
- hlh-29: (RNAi) WBPaper00029063
- hmg-4: (RNAi) WBPaper00036019
- bar-1: (RNAi) WBPaper00036019
- gpr-1: (RNAi) WBPaper00036019
- cyl-1: (RNAi) WBPaper00036019
- deb-1: (RNAi) WBPaper00036019
- rsp-6 (putative splicing factor, arginine/serine-rich 6): (RNAi) WBPaper00003988
- evl-18: (RNAi) WBPaper00036019
- nog-1: (RNAi) WBPaper00036019
- hcp-6: (RNAi) WBPaper00036019
- maph-1.1: (RNAi) WBPaper00036019
- C43H6.4: (RNAi) WBPaper00036019
- mdt-6: (RNAi) WBPaper00004990
- rps-8: (RNAi) WBPaper00036019
- utp-14: (RNAi) WBPaper00036019
- nhr-23: (RNAi) WBPaper00003081
- mcm-6: (RNAi) WBPaper00036019
- sox-2: (RNAi) WBPaper00036019
- vab-10: (allele) WBPaper00040080; (RNAi) WBPaper00036019
- hsp-3: (RNAi) WBPaper00036019
- pxf-1: (RNAi) WBPaper00036019
- pro-1: (RNAi) WBPaper00006484; (RNAi) WBPaper00036019
- knl-2: (RNAi) WBPaper00036019
- rpa-1: (RNAi) WBPaper00036019
- let-363: (RNAi) WBPaper00013111
- hsp-60: (RNAi) WBPaper00036019
- emb-27: (RNAi) WBPaper00036019
- F19B6.1 (Phosphoribosyltransferase domain-containing protein;Uridine kinase): (RNAi) WBPaper00036019
- lex-1: (RNAi) WBPaper00005599
- F27C1.3: (RNAi) WBPaper00036019
- let-611 (DNA-directed RNA polymerase III subunit RPC3): (RNAi) WBPaper00036019
- cyd-1: (allele) WBPaper00026839; (RNAi) WBPaper00036019
- cdc-48.1: (RNAi) WBPaper00030999
- icp-1: (RNAi) WBPaper00036019
- hsf-1 (Heat shock transcription factor hsf-1): (RNAi) WBPaper00006111
- lam-2: (RNAi) WBPaper00036019
- him-4: (allele) WBPaper00000565; (RNAi) WBPaper00036019
- rpc-1: (RNAi) WBPaper00036019
- spd-2: (RNAi) WBPaper00036019
- cki-1: (RNAi) WBPaper00003201
- let-716: (RNAi) WBPaper00005599; (RNAi) WBPaper00036429; (RNAi) WBPaper00036019
- tsr-2: (RNAi) WBPaper00036019
- fasn-1: (allele) WB:WBVar00145377
- let-395: (allele) WBPaper00002829
- cdc-25.2: (allele) WB:WBVar00145383; (RNAi) WBPaper00036019
- hlh-3: (RNAi) WBPaper00036019
- lin-14: (allele) WB:WBVar00089589
- ify-1: (RNAi) WBPaper00036019
- fath-1: (RNAi) WBPaper00036019
- rpn-7: (RNAi) WBPaper00036019
- sqv-5 (Chondroitin sulfate synthase sqv-5;Hexosyltransferase): (RNAi) WBPaper00005868
- hlh-12: (RNAi) WBPaper00036019
- spl-1: (RNAi) WBPaper00005941
- helq-1: (RNAi) WBPaper00036019
- cdc-48.2: (RNAi) WBPaper00030999
- ptpn-22: (RNAi) WBPaper00036019
- cmtr-1: (RNAi) WBPaper00036019
- gpd-1: (RNAi) WBPaper00005599
- top-1: (RNAi) WBPaper00004689
- T07C4.3: (RNAi) WBPaper00036019
- Y92C3B.4: (RNAi) WBPaper00036019
- tpxl-1: (RNAi) WBPaper00036019
- emb-11: (allele) WB:WBVar00145353
- bub-1: (RNAi) WBPaper00036019
- nhr-25 (Nuclear hormone receptor family member nhr-25): (RNAi) WBPaper00006370
- prp-21: (RNAi) WBPaper00036019
- sti-1: (RNAi) WBPaper00034672
- lam-1: (allele) WB:WBVar00241583
- gpr-2: (RNAi) WBPaper00036019
- baf-1: (RNAi) WBPaper00036019
- F55F10.1: (RNAi) WBPaper00036019
- ruvb-2: (RNAi) WBPaper00036019
- emb-17: (allele) WB:WBVar00145360
- nhr-6: (allele) WBPaper00031349
- exos-9: (RNAi) WBPaper00036019
- him-1: (RNAi) WBPaper00036019
- rpac-19 (putative DNA-directed RNA polymerases I and III subunit RPAC2): (RNAi) WBPaper00036019
- uaf-1: (RNAi) WBPaper00036019
- byn-1: (RNAi) WBPaper00036019

Further genes annotated to more specific terms (210):
srpa-68, tmed-10, ykt-6, unc-53, vha-10, wee-1.3, eef-1G, atp-1, lnkn-1, nmt-1, rpl-7A, stu-2, ipgm-1, T05H4.11, arf-1, snap-29, cdk-4, algn-2, rmd-1, hmg-1.2, mrg-1, zmp-2, pas-3, lin-45, rpt-5,
E03H4.8, T02H6.3, puf-3, efl-1, plc-1, puf-11, sec-61.A, stt-3, atp-2, cki-2, R186.3, cyk-1, kdp-1, agef-1, act-4, cyk-4, ccf-1, tlp-1, atp-4, copg-1, R03C1.6, rpn-2, glp-4, C02F5.12, dpl-1,
sec-23, rpn-10, pqn-80, evl-20, pab-1, let-2, vha-17, hsp-1, szy-4, sec-24.1, tkr-3, hmgs-1, pat-3, fln-1, tra-1, pes-8, mpk-1, F59C6.12, dlc-1, timm-23, daf-12, rpn-3, pat-10, pbs-6, rpt-1,
oops-1, perm-1, top-3A, ruvb-1, gon-3, cul-5, sar-1, hmgr-1, T01C3.11, ect-2, E02H9.3, vha-4, gon-11, ZK637.4, bet-1, spcs-3, F49C12.12, gon-16, plc-3, mat-3, copb-1, vha-19, sly-1, apb-1, vha-8,
vha-13, let-765, B0286.1, C33D12.17, cyk-3, pas-6, lin-9, vha-14, K12H4.3, rnr-2, C49A9.9, let-504, orai-1, pbs-3, Y54F10AR.1, tat-5, pat-4, gon-15, vha-2, atx-2, mys-1, copb-2, cgh-1, wrm-1, egl-32,
cdk-2, dyn-1, dgtr-1, uri-1, mfsd-13.2, copd-1, nsf-1, cog-1, sel-9, spcs-2, kin-18, air-1, ndub-10, nmy-2, use-1, nhr-67, kin-19, mys-2, fdps-1, Y24D9A.9, lgc-46, lin-3, fars-1, mom-5, vha-9,
gon-5, emb-9, unc-39, hrpr-1, pbs-7, rpt-4, syx-4, aco-2, mig-5, perm-5, ceh-31, ostd-1, atp-3, sec-12, let-754, lin-36, noca-1, ceh-22, shv-1, gna-2, vha-16, rog-1, F21D5.7, R186.8, gon-6,
thoc-2, fzr-1, sacy-1, ttr-14, mdt-18, T23G4.128, F15D3.4, rpt-3, mup-2, atad-3, gld-3, copa-1, anr-45, mom-1, rab-1, rbx-2, sec-16A.1, eef-2, pbs-4, spin-2, lin-12, rpn-1, efr-3, copz-1, C37A2.t1,
osgn-1, ZK686.3, smgl-1, sca-1, itr-1, lin-35, ppk-1, lin-42, Y24D9A.10, vha-1

Phenotype: gonad development variant
Variations in the progression of the organ that produces gametes over time, from its formation to the mature structure compared to control.
Identifier: WBPhenotype:0000691
Parent terms: is a reproductive system development variant
Child terms with annotated genes: somatic gonad development variant (356); male gonad development variant (149)
